PC(20:4(8Z,11Z,14Z,17Z)/20:3(5Z,8Z,11Z))
Homo sapiens, Harmonizome dataset HMDB Metabolites of Enzymes

Link: http://www.hmdb.ca/metabolites/HMDB08474
Set type: metabolite
Association: protein-metabolite associations by manual literature curation
Measurement: association by literature curation

Genes (77):
SGMS1, PLCD3, PLSCR4, LYPLA2, PLSCR3, PLA2G4C, PLB1, PLSCR5, LPCAT3, CEPT1, PLA2G2C, PLD6, PLA2G4F, PLA2G4D, ATP11B, ATP8B3, PLA2G12A, LRAT, BDH1, CLC, CHPT1, PLD4, PLA2G4B, ATP8B1, PLA2G2E,
PCYT1B, ATP8A1, APOA5, PEBP4, PLSCR1, PTDSS1, PCTP, CHKA, PITPNM2, PLA2G12B, ATP8A2, PLA2G3, PLA2G2A, PLSCR2, ATP8B2, ATP10B, PLA2G1B, PLA2G2F, PITPNB, PITPNA, ATP8B4, PLD1, PEMT, SCGB1A1, ATP10D,
ATP9A, PLD2, LCAT, MOGAT2, PITPNM1, PLA2G4E, PLA2G4A, PLTP, PCYT1A, PLA2G5, PLA2G2D, ATP11C, PLD3, PLA2G6, PITPNM3, ABCB4, SGMS2, LPCAT2, LPCAT1, PEBP1, ARFGAP1, PLA2G10, PNPLA6, LYPLA1, ATP11A,
ATP10A, PLA2G15
